# regulation of stem cell proliferation

Organism: Macaca mulatta
Source: Gene Ontology annotations
Aspect: biological process
Evidence codes: IBA biological aspect of ancestor; IEA electronic annotation; ISS sequence or structural similarity

Any process that modulates the frequency, rate or extent of stem cell proliferation. A stem cell is a cell that retains the ability to divide and proliferate throughout life to provide progenitor cells that can differentiate into specialized cells.

Genes annotated directly (4):
- AGO3 (argonaute RISC catalytic component 3): involved in, IEA
- HMGB2 (high mobility group box 2): involved in, IEA; ISS
- YAP1 (Yes1 associated transcriptional regulator): involved in, IEA; IBA
- ZFP36L1 (ZFP36 ring finger protein like 1): involved in, IEA

Further genes annotated to more specific terms (22):
ACE, CCNE1, EIF2AK2, EPCAM, FBLN1, FERMT1, FERMT2, GJA1, HMGA2, HNRNPU, KAT7, KDF1, KDM1A, LTBP3, NR2E1, PTPRC, SOX11, TERT, TGFB1, TGFBR1, THPO, VEGFC

Identifier: GO:0072091
Parent terms: is a regulation of cell population proliferation
Regulates: regulates stem cell proliferation
Child terms with annotated genes: regulation of hematopoietic stem cell proliferation (4); regulation of mesenchymal stem cell proliferation (6); negative regulation of stem cell proliferation (3); positive regulation of stem cell proliferation (17)
